# MP_ABNORMAL_CD4_POSITIVE_ALPHA_BETA_T_CELL_PHYSIOLOGY

Organism: Mus musculus
Source: MSigDB 2026.2.Mm, Mammalian Phenotype Ontology

any functional anomaly of the subset of T lymphocytes that carry the CD4 marker, recognize intravesicular peptides bound to MHC class-II molecules, and turn on antibody production

Members (157):
Ptx3, Fas, H2-Ab1, Pcgf2, Tlr9, Il13, Tslp, Cd84, Cd22, Zbtb46, Stat4, Dennd1b, Bcl6, Trim27, Cbx5, Ecm1, Cd44, Crtam, Stk4, Tnfrsf21, Il2, Nfatc1, Zbtb7b, Pou2af1, Gadd45b,
Gkn2, Mir155, Flt3l, Cd27, Il18, C3ar1, Cebpb, Ripk2, Rcan1, Lat, Rad50, Slamf6, Ppia, Tbx21, Fyn, Arhgef5, Pawr, Ier3, Cd247, Icos, Pgap3, Map3k4, Ackr4, Il23a, Ifngr2,
Vav1, Itk, Stat1, Rras2, Il20rb, Ptpn13, Nos2, Cd274, Gadd45g, Mbd2, Nfatc2, Slamf1, Il21, Rag2, Cd69, Nod2, Stat6, Cd83, Tnf, Cacnb4, Retnla, Nme2, Il33, Fcer1g, Nlrp10,
Trim30a, Mmp3, Cd40lg, Ndfip1, Nup210, Irf5, Mapk14, Usp15, Il7r, Jund, Ccr6, Bhlhe40, Il4ra, Itgal, Rnf128, Il21r, Plxna1, Rgs16, Tnfaip8l2, Ifnar2, Cd28, Icosl, Tlr4, Sh2d1a, Hsh2d,
Myd88, Cxcr2, H2-T23, Ccrl2, Mpz, Sphk2, Il6ra, H2-DMa, Il6, Ciita, Cd4, Retnlb, Il1rl1, Tyk2, Snrnp40, Prkd2, Il18r1, Il27ra, Gpr84, Map2k3, Cd81, Pik3cg, Ighm, Cd74, Suv39h1,
Ppp3cb, Il12b, Il12a, Cd59a, Il23r, Sema4a, Ahnak, Nfatc2ip, Cd276, Prkcq, Pdlim2, Aire, Il13ra1, Rhog, Chi3l1, Il4, Foxp3, Rc3h1, Mog, Skap1, Inpp5d, Havcr1, Atf3, Samsn1, Rel,
Exph5, Tnfrsf4, Btn2a2, Cacnb3, Nfkb1, Npy1r, Pirb

Exact source: MP:0005463
